Phenotype: liver cyst
Species: Mus musculus
Database: Mouse Genome Informatics, Mammalian Phenotype annotations of single-gene genotypes
Description: presence of one or more abnormal membranous sacs in any portion of the liver
Identifier: MP:0003327
Synonyms: hepatic cyst; hepatic cysts; liver cysts
Parent terms: is a abnormal liver morphology; is a abnormal cyst

Genes whose perturbation gives this phenotype (13):
- b2b1297Clo: b2b1297Clo/b2b1297Clo
- Cys1 (cystin 1): Cys1<cpk>/Cys1<cpk> PMID:8800407; Cys1<cpk>/Cys1<+> PMID:8800407; Cys1<cpk>/Cys1<+> PMID:11004214
- Mitf (melanogenesis associated transcription factor): Mitf<Tg(Tff3-Tmem207)2Tamo>/Mitf<+> PMID:28666097; Mitf<Tg(Tff3-Tmem207)2Tamo>/Mitf<Tg(Tff3-Tmem207)2Tamo> PMID:28666097
- Mks1 (MKS transition zone complex subunit 1): Mks1<hlb614>/Mks1<hlb614> PMID:21045211
- Morc2a (microrchidia 2A): Morc2a<em1(IMPC)Wtsi>/Morc2a<em1(IMPC)Wtsi>
- Pkd1 (polycystin 1, transient receptor potential channel interacting): Pkd1<tm1Rsa>/Pkd1<+> PMID:11593033; Pkd1<tm1Jzh>/Pkd1<+> PMID:9988265; Pkd1<tm2Jzh>/Pkd1<+> PMID:11689485; 1 more
- Pkd2 (polycystin 2, transient receptor potential cation channel): Pkd2<tm1Som>/Pkd2<tm1Som> PMID:9568711; Pkd2<tm2Som>/Pkd2<+> PMID:10615132; Pkd2<tm1Som>/Pkd2<tm2Som> PMID:20093497; 2 more
- Pkhd1 (polycystic kidney and hepatic disease 1): Pkhd1<tm1Rbu>/Pkhd1<tm1Rbu> PMID:15830394; Pkhd1<tm1.1Ggg>/Pkhd1<tm1.1Ggg> PMID:17575307; Pkhd1<tm1Som>/Pkhd1<tm1Som> PMID:18202188; 5 more
- Rpgrip1l (Rpgrip1-like): Rpgrip1l<tm1a(EUCOMM)Wtsi>/Rpgrip1l<tm1a(EUCOMM)Wtsi>
- Smg9 (SMG9 nonsense mediated mRNA decay factor): Smg9<tm1b(EUCOMM)Wtsi>/Smg9<tm1b(EUCOMM)Wtsi>
- Ucp2 (uncoupling protein 2 (mitochondrial, proton carrier)): Ucp2<tm1Lowl>/Ucp2<tm1Lowl> PMID:29154852
- Vti1b (vesicle transport through interaction with t-SNAREs 1B): Vti1b<tm1Gfvm>/Vti1b<tm1Gfvm> PMID:12861006
- Xylt2 (xylosyltransferase II): Xylt2<tm1Meh>/Xylt2<tm1Meh> PMID:17517600
